# Crigler Najjar Syndrome, Type 1

Organism: Homo sapiens
Source: Rat Genome Database disease ontology annotations
Evidence codes: IAGP association of genotype and phenotype

A potentially lethal disorder characterized by markedly elevated serum concentrations of unconjugated bilirubin, which may lead to brain damage (kernicterus), caused by homozygous or compound heterozygous mutation in the UDP-glycuronosyltransferase gene (UGT1A1) on chromosome 2q37.

Genes annotated directly (1):
- UGT1A1 (UDP glucuronosyltransferase family 1 member A1): IAGP from OMIM

Identifier: DOID:9009271
Synonyms: Crigler Najjar Syndrome, Type I; HBLRCN1; hyperbilirubinemia, Crigler-Najjar type I
Parent terms: is a Crigler-Najjar syndrome
